Organism: Homo sapiens
Source: DisGeNET, all sources
Class: Finding

Score 0.1 to 0.3 (8):
HLA-C, MSX1, TERC, TERT, FOXN1, IKBKG, TP63, TINF2

Disease: Pitting of nails
UMLS: C0150993
